Organism: Mus musculus
Source: MSigDB 2026.2.Mm, Mammalian Phenotype Ontology

Members (8):
4933434E20Rik, Atp11a, B9d2, Brd2, Cert1, Morc2a, Setd5, Sh3pxd2a

Gene set: MP_ABNORMAL_PECTINATE_MUSCLE_MORPHOLOGY
any structural anomaly of the prominent ridges of atrial myocardium located on the inner surface of most of the right atrium and both the right and left auricular regions
Exact source: MP:0010496
